Periodic hypokalemic paresis
Homo sapiens, Human Phenotype Ontology gene annotations

Episodes of muscle weakness associated with reduced levels of potassium in the blood.

Identifier: HP:0008153
Synonyms: Hypokalemic periodic paresis
Parent terms: is a Periodic paralysis

Genes with this phenotype in their diseases (9):
- CA2 (carbonic anhydrase 2): autosomal recessive osteopetrosis 3 (OMIM:259730)
- CACNA1S (calcium voltage-gated channel subunit alpha1 S): Hypokalemic periodic paralysis (ORPHA:681, obligate); Thyrotoxic periodic paralysis (ORPHA:79102, obligate)
- CDH23 (cadherin related 23): TSH-secreting pituitary adenoma (ORPHA:91347, occasional)
- GABRA3 (gamma-aminobutyric acid type A receptor subunit alpha3): Thyrotoxic periodic paralysis (ORPHA:79102, obligate)
- KCNE3 (potassium voltage-gated channel subfamily E regulatory subunit 3): Hypokalemic periodic paralysis (ORPHA:681, obligate)
- KCNJ18 (potassium inwardly rectifying channel subfamily J member 18): Thyrotoxic periodic paralysis (ORPHA:79102, obligate)
- KCNJ2 (potassium inwardly rectifying channel subfamily J member 2): Andersen-Tawil syndrome (OMIM:170390); Andersen-Tawil syndrome (ORPHA:37553, frequent)
- KCNJ5 (potassium inwardly rectifying channel subfamily J member 5): Andersen-Tawil syndrome (ORPHA:37553, frequent)
- SCN4A (sodium voltage-gated channel alpha subunit 4): Paramyotonia congenita of Von Eulenburg (ORPHA:684, occasional); Hypokalemic periodic paralysis (ORPHA:681, obligate)
